RISC-loading complex
Xenopus tropicalis, Gene Ontology annotations

A trimeric protein complex required for the formation of a mature RNA-induced silencing complex (RISC). In humans the complex is composed of the endonuclease Dicer (DICER1), TRBP (TARBP2) and the Argonaute protein Ago2 (EIF2C2/AGO2). Within the complex, Dicer and TRBP are required to process precursor miRNAs (pre-miRNAs) to mature miRNAs and then load them onto Ago2. Ago2 bound to the mature miRNA constitutes the minimal RISC and may subsequently dissociate from Dicer and TRBP. This complex has endoribonuclease activity.

Identifier: GO:0070578
Synonyms: microRNA loading complex; miRLC
Parent terms: is a endoribonuclease complex
Aspect: cellular component
Evidence codes: IBA biological aspect of ancestor; IEA electronic annotation; ISS sequence or structural similarity

Genes annotated directly (4):
- ago2 (argonaute 2, RISC catalytic component): part of, ISS
- dicer1 (dicer 1, ribonuclease III): part of, ISS; IBA
- prkra (protein activator of interferon induced protein kinase EIF2AK2): part of, IBA
- tarbp2 (TARBP2 subunit of RISC loading complex): part of, IEA; ISS
